# NFYC (nuclear transcription factor Y subunit gamma)

Organism: Homo sapiens
Source: ChEA3 tissue library, innate immunity
Content: genes co-expressed with the factor in samples of this tissue

Co-expressed genes (300):
CAP1, XAGE1B, ZMPSTE24, DYNLT5, AGT, PINLYP, XAGE1A, CSPG4P13, DCAF12L1, NKX2-4, CYP19A1, CTD-2620I22.2, C3orf80, TMTC1, PRR32, ZFP69B, SP9, MAGEB2, ADAMTS8, SQLE, ROBO4, ZNF280A, INAVA, OTX1, TRPM8,
NBPF4, PKDCC, PTGS1, RP11-726G23.10, MTSS1, NOMO1, RFX8, SMAP2, ADAMTS15, FOXE1, UCN2, TDO2, SPNS2, EXO5, RLF, PCDHGA11, FOXL2, PPT1, ERMAP, ADCY8, NKX6-1, HMGA1P1, TWIST1, MAP3K7CL, CCL21,
FOXJ3, AC255361.1, RP11-550F7.1, AR, SPATA31F3, NT5C1A, RGS13, ISM1, ULBP2, GLUD2, SHANK1, YBX1, NTSR1, P3H1, PABPC4, KNOP1P1, BHLHE22, SLC22A31, DMRT2, COL9A2, SHOX2, SATB2, MEIOB, HMGA1, DMRT3,
PPFIBP1, PPP1R2P4, VAV3, TRIT1, BARX1, ZNF684, PRR16, PEX5L, CTPS1, PPCS, BMP8B, CITED4, SZT2, APOC2, CSPG4, ZFP69, SPATA31F2P, FAM91A3P, ABCC6, VSIG2, KLHL38, SPA17, SYNJ2, MLNR, TBX18,
CARS1P2, RP5-1052I5.2, WIPF3, KCNQ4, LANCL3, GGTLC4P, PPIE, MYEOV, SLC20A1, YBX1P1, SLC39A14, RP11-685B14.3, DUSP9, HSPB7, ALX4, ITGA5, MFSD2A, RTL3, MSL3B, RP11-403I13.9, GPC3, RPS6KA2, SPRY2, PCDHB6, FAM216B,
ENTR1P2, ALKAL1, DUSP7, RP11-201K10.3, DUSP6, LRRC3B, IGFBP3, NOS2, TTC29, SLC20A2, CPNE2, B4GALT3, TMPRSS11F, SPATA9, RP11-3J10.7, FAM86B3P, NBPF22P, PCDHB8, RP11-353N4.5, FBXO28, CD109, PCSK6, DPEP1, C5AR2, TUT7,
GABRR2, MFSD2B, NOMO3, WT1, HDAC9, GIPC3, KIF17, XRCC1, NRG1, LIMS1, KDM4A, RASGRF1, PCDH20, ERLIN2, CMYA5, WDR26, ZNF117, ZNF697, RP11-488L18.4, PRAME, STK10, ERMP1, PHLDA1, SLC45A3, HMGN2P6,
FOXD1, NOMO2, NRGN, RP11-347H15.1, RAB11FIP5, CDC42SE1, CES2, TBL2, CDK6, DOCK10, AMY1C, ITGB7, NT5E, MYO1E, MID1IP1, RADX, NBPF6, RARG, ABHD17AP5, MTND2P28, TMT1B, EI24, S100A16, TSPYL5, OXCT2,
C6orf120, SLC4A7, STATH, SASH1, IRGQ, ADPRHL1, ATP8B2, SLC22A16, RP3-342P20.2, PCM1, HYDIN2, KRT12, TRMT13, NOL6, KCNN2, ARF1, ALCAM, POLR3D, CHSY1, ADAM17, HSPE1P3, SACK1H, BX842568.2, CCDC144NL, RP11-889L3.4,
VASP, SRF, MMP14, TBX15, TFB2M, TMEM215, DLX4, CDK20, PTGES3L-AARSD1, USP2, RP11-488L18.6, ULBP3, POP1, TRIM13, RPS3AP24, ELOVL1, MAK16, ARHGAP30, LASP1, SLITRK4, FBXO32, TAF5L, RGS1, PDE1B, WWC2,
SLC17A7, SSR2, BNIP3P2, HSPB3, PFKFB4, SLC25A24P2, ISG20L2, APBB1IP, SCMH1, KRT18P32, XK, MBP, FXYD6P2, DUSP14, THAP12P3, TMEM184C, HEYL, NKX3-2, ZNF281, COX6A1P2, SPOCD1, KCNIP2, CAP1P2, COL4A4, MCFD2,
CARNS1, FABP4, SUN2, TRPC5OS, RIMS3, HNF4G, SDC2, MACROH2A1, HMGN2P3, NID1, METAP1, LTAP1, RPS6KA1, APOC4-APOC2, DEGS1, IPCEF1, RGS16, RXFP1, RHBDF1, SHC1, SH3RF1, PTPN7, WDR3, CIMAP1C, TRHDE
